Organism: Caenorhabditis elegans
Source: WormBase phenotype annotations

Genes whose perturbation gives this phenotype (5):
- ints-6 (VWFA domain-containing protein): (RNAi) WBPaper00067358
- cep-1 (Transcription factor cep-1): (RNAi) WBPaper00024301; (RNAi) WBPaper00041495
- ape-1 (Apoptotic enhancer 1 protein): (allele) WB:WBVar00251525
- daf-16 (Forkhead box protein O): (RNAi) WBPaper00029085
- abl-1 (F-actin binding domain-containing protein;Tyrosine-protein kinase;Tyrosine-protein kinase abl-1): (RNAi) WBPaper00024301

Further genes annotated to more specific terms (143):
abcf-3, akt-1, akt-2, ama-1, ani-2, atl-1, atm-1, brc-1, C07H6.10, C25A1.16, C32D5.11, C41C4.16, C41C4.17, cand-1, car-1, cbp-1, ccf-1, ccnk-1, ced-13, ced-3, ced-4, ced-9, cey-3, cgh-1, chk-1,
clk-2, cng-1, daf-2, dnj-22, drh-3, eel-1, egl-9, elt-2, emb-4, exos-3, F16B4.5, F45H10.2, F55F10.1, F56D2.8, fath-1, fcd-2, garr-1, gcn-1, gex-5, gla-3, gld-1, gmpr-1, gsp-1, gtbp-1, helq-1,
him-1, him-17, hpr-17, hrdl-1, hrg-13, hus-1, hyl-1, ina-1, ing-3, inx-5, isw-1, K07F5.14, kri-1, lagr-1, lem-3, lig-4, lin-40, mes-2, mpk-1, mrg-1, mrt-2, msh-5, mul-1, mus-101, myo-3,
nhl-1, nobh-1, nola-3, npp-15, parg-1, parg-2, pcyt-1, pdk-1, penr-1, pig-1, polq-1, popl-7, prmt-5, pro-2, R13H8.3, R13H8.4, R13H8.5, R13H8.6, rad-50, rad-51, rad-54.L, rcq-5, rfc-1, rfs-1, rle-1,
rme-2, rpa-1, rpa-2, rpm-1, rpoa-2, sams-3, scc-2, sel-8, set-2, sex-1, sgk-1, smk-1, sphk-1, spo-11, sup-37, syp-1, tank-1, tnt-2, tsfm-1, tyr-2, tyr-3, ubh-2, ubh-3, uev-2, ulp-3,
ulp-4, umps-1, utp-20, vhl-1, vps-37, W04D2.4, W05H12.1, wrn-1, wwp-1, xpb-1, xpc-1, xpd-1, xpo-3, Y40B1B.7, Y48A6B.3, Y62E10A.24, Y76B12C.6, znf-593

Phenotype: organism ionizing radiation response variant
Animals exhibit variations in their response ionizing radiation compared to that observed in control animals.
Identifier: WBPhenotype:0000686
Parent terms: is a organism stress response variant
Child terms with annotated genes: organism X ray response variant (13); organism gamma ray response variant (35); organism hypersensitive ionizing radiation (78); cell ionizing radiation response variant (88)
